Organism: Xenopus tropicalis
Source: Alliance of Genome Resources disease annotations
Evidence codes: IEA electronic annotation

Associated genes (1):
- cyp11b1 (cytochrome P450 family 11 subfamily B member 1): implicated via orthology, IEA based on CYP11B2 (Hsa)

Disease: corticosterone methyloxidase deficiency 1
An adrenal gland disease that is characterized by excessive amounts of sodium released in the urine, along with insufficient release of potassium in the urine, usually beginning in the first few weeks of life.
Identifier: DOID:0080626
Synonyms: 18-alpha hydroxylase deficiency; 18-hydroxylase deficiency; 18-oxidase deficiency; Aldosterone deficiency 1; Aldosterone deficiency due to defect in 18-hydroxylase; ALDOSTERONE DEFICIENCY DUE TO DEFECT IN STEROID 18-HYDROXYLASE
Parent terms: is a autosomal recessive disease; is a Hypoaldosteronism
